Organism: Rattus norvegicus
Source: Rat Genome Database disease ontology annotations
Evidence codes: ISO sequence orthology; ISS sequence or structural similarity

Genes annotated directly (1):
- Myocd (myocardin): ISO from OMIM; ISO from ClinVar PMID:25741868; ISS from MouseDO

Disease: congenital megabladder
A bladder disease characterized by a massively dilated urinary bladder with disruption of the smooth muscle in the wall of the bladder that has material basis in heterozygous mutation in the MYOCD gene on chromosome 17p12.
Identifier: DOID:0112014
Synonyms: MGBL
Parent terms: is a autosomal dominant disease; is a physical disorder; is a bladder disease
